Organism: Mus musculus
Source: Enrichr library MGI Mammalian Phenotype 2017
Set type: genes associated with a phenotype

Genes (79):
- Bdkrb2 (bradykinin receptor, beta 2)
- Nos2 (nitric oxide synthase 2, inducible)
- Umod (uromodulin)
- Cxcr2 (C-X-C motif chemokine receptor 2)
- Col4a4 (collagen, type IV, alpha 4)
- C1galt1 (core 1 synthase, glycoprotein-N-acetylgalactosamine 3-beta-galactosyltransferase, 1)
- Zfp367 (zinc finger protein 367)
- Gcnt2 (glucosaminyl (N-acetyl) transferase 2)
- Aqp3 (aquaporin 3)
- Dbn1 (drebrin 1)
- Col18a1 (collagen, type XVIII, alpha 1)
- Dctn1 (dynactin 1)
- Col4a3 (collagen, type IV, alpha 3)
- Slc47a1 (solute carrier family 47, member 1)
- Scube3 (signal peptide, CUB domain, EGF-like 3)
- Slc2a9 (solute carrier family 2 (facilitated glucose transporter), member 9)
- Tmem218 (transmembrane protein 218)
- Glis2 (GLIS family zinc finger 2)
- Fah (fumarylacetoacetate hydrolase)
- Nphs2 (nephrosis 2, podocin)
- Slc22a8 (solute carrier family 22 (organic anion transporter), member 8)
- Ucn3 (urocortin 3)
- Pou3f3 (POU domain, class 3, transcription factor 3)
- Lgmn (legumain)
- Vim (vimentin)
- Slc12a1 (solute carrier family 12, member 1)
- Ace (angiotensin I converting enzyme)
- Cd2ap (CD2-associated protein)
- Gnao1 (guanine nucleotide binding protein, alpha O)
- Lmnb2 (lamin B2)
- Slc38a10 (solute carrier family 38, member 10)
- REN
- Uox (urate oxidase)
- Jarid2 (jumonji and AT-rich interaction domain containing 2)
- Bcl2 (B cell leukemia/lymphoma 2)
- Ccni (cyclin I)
- Rnf10 (ring finger protein 10)
- Srsf4 (serine and arginine-rich splicing factor 4)
- Arhgdia (Rho GDP dissociation inhibitor alpha)
- Pkd1 (polycystin 1, transient receptor potential channel interacting)
- Egfr (epidermal growth factor receptor)
- Gpr22 (G protein-coupled receptor 22)
- Xdh (xanthine dehydrogenase)
- Mafb (MAF bZIP transcription factor B)
- Agt (angiotensinogen)
- Crh (corticotropin releasing hormone)
- Ptgs2 (prostaglandin-endoperoxide synthase 2)
- Magi2 (membrane associated guanylate kinase, WW and PDZ domain containing 2)
- Ar (androgen receptor)
- Nek8 (NIMA (never in mitosis gene a)-related expressed kinase 8)
- Adipor1 (adiponectin receptor 1)
- Ypel4 (yippee like 4)
- Slc3a1 (solute carrier family 3, member 1)
- Kdm4b (lysine (K)-specific demethylase 4B)
- Lrmda (leucine rich melanocyte differentiation associated)
- Lama5 (laminin, alpha 5)
- Bphl (biphenyl hydrolase like)
- Smad3 (SMAD family member 3)
- Prmt1 (protein arginine N-methyltransferase 1)
- Cys1 (cystin 1)
- Large1 (LARGE xylosyl- and glucuronyltransferase 1)
- Pik3c2a (phosphatidylinositol-4-phosphate 3-kinase catalytic subunit type 2 alpha)
- Col4a5 (collagen, type IV, alpha 5)
- Tfap2b (transcription factor AP-2 beta)
- Lgr4 (leucine-rich repeat-containing G protein-coupled receptor 4)
- Cyp17a1 (cytochrome P450, family 17, subfamily a, polypeptide 1)
- Upk3a (uroplakin 3A)
- Aqp11 (aquaporin 11)
- Vegfa (vascular endothelial growth factor A)
- Ikzf3 (IKAROS family zinc finger 3)
- Itga1 (integrin alpha 1)
- Rrm2b (ribonucleotide reductase M2 B (TP53 inducible))
- Adora1 (adenosine A1 receptor)
- Spp1 (secreted phosphoprotein 1)
- Ppp3ca (protein phosphatase 3, catalytic subunit, alpha isoform)
- Ptgis (prostaglandin I2 (prostacyclin) synthase)
- Abcc6 (ATP-binding cassette, sub-family C member 6)
- Zscan10 (zinc finger and SCAN domain containing 10)
- Ndrg4 (N-myc downstream regulated gene 4)

Gene set: MP:0005553 increased circulating creatinine level
